microRNA set: regulation of hepatocyte growth factor receptor signaling pathway (GO:1902202)
Species: Homo sapiens
Database: miEAA, GO Annotations indirect mature

microRNAs (71):
hsa-miR-548d-5p, hsa-miR-363-5p, hsa-miR-6756-5p, hsa-miR-548ab, hsa-miR-6880-5p, hsa-miR-4483, hsa-miR-5698, hsa-miR-6134, hsa-miR-6766-5p, hsa-miR-26b-5p, hsa-miR-548ap-5p, hsa-miR-548i, hsa-miR-524-5p, hsa-miR-4430, hsa-miR-548ar-5p, hsa-miR-520d-5p, hsa-miR-362-3p, hsa-miR-4755-3p, hsa-miR-548ay-5p, hsa-miR-548w, hsa-miR-6501-5p, hsa-miR-3972, hsa-miR-210-3p, hsa-miR-504-3p, hsa-miR-3689d,
hsa-miR-1267, hsa-miR-1264, hsa-miR-548h-5p, hsa-miR-431-5p, hsa-miR-3150b-3p, hsa-miR-8055, hsa-miR-129-5p, hsa-miR-548ae-5p, hsa-miR-548au-5p, hsa-miR-5006-5p, hsa-miR-6851-5p, hsa-miR-548a-5p, hsa-miR-3135b, hsa-miR-6864-3p, hsa-miR-548as-5p, hsa-miR-4423-5p, hsa-miR-143-5p, hsa-miR-559, hsa-miR-548aq-5p, hsa-miR-548o-5p, hsa-miR-6748-5p, hsa-miR-367-5p, hsa-miR-1-3p, hsa-miR-548c-5p, hsa-miR-3672,
hsa-miR-375-3p, hsa-miR-4784, hsa-miR-548am-5p, hsa-miR-548ak, hsa-miR-6805-3p, hsa-miR-194-3p, hsa-miR-744-3p, hsa-miR-548ad-5p, hsa-miR-7847-3p, hsa-miR-548y, hsa-miR-548bb-5p, hsa-miR-1202, hsa-miR-6745, hsa-miR-548j-5p, hsa-miR-5691, hsa-miR-3652, hsa-miR-3194-3p, hsa-miR-3973, hsa-miR-122-5p, hsa-miR-1293, hsa-miR-548b-5p
